Organism: Homo sapiens
Source: GenCC gene-disease validity submissions

Genes (1):
- KIF22 (kinesin family member 22): strong (autosomal dominant, Ambry Genetics); strong (autosomal dominant, Labcorp Genetics (formerly Invitae)) PMID:22152677 PMID:22152678; supportive (autosomal dominant, Orphanet) PMID:22152677; definitive (autosomal dominant, G2P) PMID:19277648 PMID:22152678; 1 more

Disease: spondyloepimetaphyseal dysplasia with multiple dislocations
Identifier: MONDO:0011335
